Organism: Drosophila melanogaster
Source: FlyBase phenotype annotations (phenotypic class, or the anatomical structure affected)

Genes whose perturbation gives this phenotype (1):
- ec (echinus): ec<spok> (pupal stage P6, increased number) PMID:17879315

Phenotype: primary pigment cell precursor
Precursor of the primary pigment cells of the retina. From 10 hours after puparium formation, these cells are part of an unstructured pool of undifferentiated cells surrounding each developing ommatidial core. Around 20-23 hours APF, the primary pigment cell precursors leave this pool and become part of the ommatidia.
Identifier: FBbt:00007370
Parent terms: is a somatic precursor cell
